Organism: Homo sapiens
Source: Enrichr library Rare Diseases GeneRIF Gene Lists
Set type: genes associated with a disease
Resource: https://www.ncbi.nlm.nih.gov/gene/about-generif

Genes (253):
C7, SOD2, MAP4K1, FLT3, NOTCH1, STAT5B, SLC2A11, HGF, OR10J3, CCL11, C8B, C6, C9, ICAM4, SELPLG, FGF2, CD55, TYK2, C4BPA, DEF6, IL7, CFLAR, CDKN2A, XDH, DEFB126,
MIR335, CCR1, ZP1, SELP, SOCS1, F5, MSI1, ATG9B, MPO, FCER1A, DLG5, RAC2, ALOX15B, VCAM1, TNFRSF10A, CD180, TMCO6, SOCS4, ACAA1, ICAM3, CCL13, KLK4, DEFA6, RAD51B, ALOXE3,
HPSE, WHR1, CCL20, C8G, WDHD1, SOD1, MBP, RAC1, ICAM1, BPI, NUDT6, ITGB2, C4BPB, SCAF4, CCR9, TLR10, HNF1B, CNTNAP1, ABHD16A, C1QB, CCL1, ICAM2, CLCA1, ALOX12B, C1QBP,
MYD88, SENP3, LTBR, NCF2, NAB2, CCR8, C5, CD46, TERT, MAGEA4, CYP24A1, IL17C, CCL24, MAL, IRAK3, C1D, SOD3, TET1, CD14, FCER2, CCR3, CRP, MAPRE1, STAT6, GPR108,
CTNNB1, DHX33, GLS, CCL26, CFB, ANXA1, TNF, CYBA, STAT3, CD209, HSPA6, ICAM5, SERPINC1, GFAP, MASP2, TSLP, TWF2, NIPAL4, C1QC, SECTM1, VDR, KLK2, SCNN1A, LPO, DEFA4,
ADAP1, IRAK4, SERPING1, PTGDR, PTEN, CCL18, KLK1, SERPINI1, YWHAQ, FCGRT, ZNF76, SERPINB3, PFKFB2, LY6G6D, TLR9, ACAD11, NOS3, CDH11, KRAS, KLK6, ERBB2, CYP21A2, SELE, PARP1, RPS4XP13,
KLKB1, C1S, ALOX15, C8A, SPP1, APOA2, NDUFS2, ESR1, CCL5, PEA15, CCL7, TNFSF18, MEFV, NOD1, LMAN1, CHEK2, ALOX12, NOD2, TRAM1, CCL2, CCR7, KDM1A, PDCD10, STAT4, ALOX5AP,
CLIP2, STAT5A, NOS1, STAT1, DEFA3, MUC7, CLCA2, MIF, TLR4, DEFB1, SOCS2, C1QA, ADAM19, TNFSF9, CCR6, ALOX5, CXCR1, EGFR, NFKB1, NOS2, NCF4, BRCA1, CDH1, FOXJ2, MIR126,
DEFB118, FCGR2A, CDKN1A, DEFA5, TICAM1, SERPINB2, C5AR1, MASP1, TOLLIP, STAT2, HES7, HYAL2, DEFB119, IRAK2, MBL2, TLR6, CCND1, GSTM1, JAK3, IL11RA, CASP8, TLR2, KLK15, TP63, MUC6,
CCR4, TP53, CCL8, DAB2, TWF1, CD93, LY96, CXCL8, C1RL, GGCT, CORO1C, SERPINE1, C3, SOCS3, FCER1G, DEFB127, TLR1, PTGDR2, LBP, SCGB1A1, ESR2, CXCR2, INSL3, TLR3, C2,
TNFRSF18, KLK7, RAVER1

Gene list: Brenner tumor of ovary
